Organism: Homo sapiens
Source: miEAA, NPInter precursor

microRNAs (98):
hsa-mir-101-1, hsa-mir-101-2, hsa-mir-1248, hsa-mir-1256, hsa-mir-1257, hsa-mir-1263, hsa-mir-1281, hsa-mir-148a, hsa-mir-148b, hsa-mir-150, hsa-mir-181d, hsa-mir-191, hsa-mir-2110, hsa-mir-216b, hsa-mir-24-1, hsa-mir-26a-1, hsa-mir-29c, hsa-mir-30c-1, hsa-mir-3125, hsa-mir-3138, hsa-mir-3176, hsa-mir-3179-3, hsa-mir-3192, hsa-mir-32, hsa-mir-3651,
hsa-mir-378j, hsa-mir-3939, hsa-mir-3960, hsa-mir-411, hsa-mir-421, hsa-mir-4254, hsa-mir-4283-1, hsa-mir-4285, hsa-mir-4326, hsa-mir-4435-1, hsa-mir-4449, hsa-mir-4453, hsa-mir-4466, hsa-mir-448, hsa-mir-4485, hsa-mir-4508, hsa-mir-4523, hsa-mir-4526, hsa-mir-4635, hsa-mir-4641, hsa-mir-4648, hsa-mir-4651, hsa-mir-4654, hsa-mir-4655, hsa-mir-4664,
hsa-mir-4669, hsa-mir-4730, hsa-mir-4784, hsa-mir-4785, hsa-mir-4800, hsa-mir-5047, hsa-mir-5094, hsa-mir-5587, hsa-mir-564, hsa-mir-5687, hsa-mir-578, hsa-mir-580, hsa-mir-6090, hsa-mir-612, hsa-mir-6124, hsa-mir-6126, hsa-mir-614, hsa-mir-641, hsa-mir-646, hsa-mir-6501, hsa-mir-661, hsa-mir-663a, hsa-mir-663b, hsa-mir-6727, hsa-mir-6732,
hsa-mir-6751, hsa-mir-6752, hsa-mir-6753, hsa-mir-6762, hsa-mir-6766, hsa-mir-6776, hsa-mir-6789, hsa-mir-6797, hsa-mir-6800, hsa-mir-6805, hsa-mir-6807, hsa-mir-6820, hsa-mir-6824, hsa-mir-6829, hsa-mir-6838, hsa-mir-6894, hsa-mir-7109, hsa-mir-7703, hsa-mir-8078, hsa-mir-892a, hsa-mir-924, hsa-mir-935, hsa-mir-99b

microRNA set: DDX17
